Organism: Homo sapiens
Source: Harmonizome dataset COMPARTMENTS Text-mining Protein Localization Evidence Scores 2025
Set type: cellular component
Association: protein-cellular component associations from automated text-mining of biomedical literature
Measurement: association by text-mining

Genes (1000):
TNNT2, NPPB, CKMT2, CKMT1B, CKM, CKB, MYH14, MB, ACE, MYBPC3, MYL2, MYH6, GPT, IL6, MYH7, PIK3C2A, TTF2, FBF1, NPPA, TPM1, TNNI1, FABP3, RYR2, KCTD11, F3,
TNNT1, GATA4, GDF15, ACE2, MYL3, ACTC1, CST3, MYBPC2, TNNI2, GJA1, TNNT3, AGXT, CALM3, CALML3, CALML6, CALML5, CALML4, INS, NEB, LGALS3, TNF, DNAH8, RYR1, MYL1, TTR,
GPT2, NKX2-5, MYL7, IL1B, MEF2C, TBX5, EDN1, ACTN2, TNNC2, TPM2, MYOD1, PRKACG, MYOG, PRKACB, SCN5A, VWF, ATP2A2, GAPDH, MPO, CTNS, IL10, P2RY12, CSRP3, TGFB1, MMEL1,
NR3C2, ADM, PLAT, LCN2, TCAP, PECAM1, AKT1, ISL1, CASP3, MYL12B, DMD, TNNI3, CACNA1C, CXCL8, KCNH2, ACTA1, CCL2, FBXO32, MYL11, TRIM63, MYBPC1, MYH2, NANOS3, MYL4, SLC5A2,
IGF1, GOT2, RBM20, MYL6, IL1A, CD4, MSTN, MYL9, MYH4, IFNG, CASQ2, BMP4, HCN4, FN1, TMOD1, POU5F1, MYH3, MMP9, ADRB1, HAND2, CD8A, MYH1, FLNC, ATP2A1, MYOZ2,
PVALB, MYF5, MBNL1, VCAM1, BCL2, PYGB, JPH2, ITGA2B, KIT, TMOD4, AGTR1, PPARGC1A, ERBB2, IL18, PTRH2, PTX3, MMP2, NANOG, ADRB2, SERPINE1, CAV3, CSF3, ICAM1, LMNA, FGF23,
TMOD2, PXDNL, SERPINC1, MYOCD, KDR, PTPRC, IL2, TPM3, MYF6, LDB3, KCNJ2, PKP2, TMOD3, MYPN, TRDN, PIK3CG, TRIM67, S100B, MTOR, SOX2, ACTN3, HAVCR1, CD68, PIK3CA, KCNQ1,
PIK3CB, PRKG1, CD34, CLSTN1, TMPRSS2, GJA5, MYOZ1, ADIPOQ, TBX20, MYH8, TIMP1, DLC1, PAX7, MYOM1, KNG1, PYGM, ADAMTS13, NEBL, IL33R, TBX18, MYL12A, MESP1, PGF, ATP4A, PLG,
PAPPA, MYOM2, ATP12A, CALD1, PDE5A, VCL, GSK3B, HIF1A, CASQ1, SLC8A1, ENO2, APOB, TP53, OBSCN, ENO3, KLF4, GPX3, MYLK2, CXCL10, APOA1, GLS2, CLCN1, CELF1, MUTYH, ERC2,
BAX, POSTN, GPX5, GPX6, APLN, CYCS, GPX7, GPX8, GPX2, KBTBD13, MAPK3, IGFBP7, DSPP, CAPN1, PLA2G7, NAT8, ALDH7A1, FPGT-TNNI3K, MYH7B, THY1, CDH5, MYH11, PDGFRA, LMOD3, ANKRD1,
CCN2, PYGL, IRX4, PRKAG2, MYOT, APOE, CTNNB1, MYC, LMOD2, SELE, MBNL2, CD274, IL33, SRF, SLN, CTLA4, ERLN, ENG, LEP, KCNA3, DNTT, STAT3, TRIM26, PRKD1, INSR,
SGCD, TLR4, FGF10, B2M, MEF2A, DSG2, SIRT1, TAGLN, IL7, PPARG, CCL3, MBNL3, HSPB1, BAG3, IL4, GCG, THBD, XDH, FGF8, CXXC1, S100A1, DMPK, KCND3, FGF4, SLC2A4,
CYBB, PDCD1, FGF16, PHC3, JUN, CAGE1, CAPZA2, DPP4, RHOA, HMOX1, FGF5, NFKB1, FGF7, UNC45B, TIMP2, FGF9, PPARA, COL1A1, FKBP1B, PF4, FGF17, FGF18, FGF6, PCSK9, CD40LG,
FGF22, MYLK3, FGF3, ANGPT2, HSPA4, HSPB3, TPM4, FGF20, GSN, CXCL12, NPPC, CAPN2, CAPZA1, KLHL40, CYP3A4, H3-3B, H3-5, H3C7, H3-7, H3C13, NANOS1, H3-4, ACTA2, EGFR, HSPB2,
NRG1, SCIN, GATA6, NLRP3, CAPN3, APLNR, PRKD3, PRTN3, YIPF1, ASPH, CSF2, COL3A1, TRIM54, PNMA3, POMC, GRK2, KCNA5, CEACAM5, HMGCR, FOXO1, SDF4, CA3, FOXO3, MYOM3, CDH2,
TPI1, ITGB1, HSPB6, FABP1, EGF, MYL6B, ENTPD2, CNN1, IFNA1, CFL2, CD36, DKK1, FLNA, PLN, HDAC4, FHL2, CTSS, ACTN1, IL1RN, JAK2, KLHL41, HMGB1, CYP2C19, SOX17, NOX4,
PDGFRB, HDAC9, OLR1, PPP1R12A, UTRN, PKM, CELF4, SRC, CTF1, PAX3, SMAD2, ITGAM, BMP10, PRKCA, TBX3, CASP9, SCARB1, GLP1R, FGF13, CACNA1S, ADRB3, SMAD3, GLB1, ANXA5, TCF21,
FLNB, CASP1, PIK3C3, NCAM1, CXCR4, FNDC5, MCU, ESR1, RETN, PTGS2, F7, ANGPT1, COL1A2, LIF, EDNRA, CAMK2G, SCARB2, FUT4, WT1, SHOX2, CD19, NFE2L2, RAPGEF4, FXYD1, HSP90AA1,
OXCT1, NT5E, CTSL, S100G, HEY2, FIP1L1, RAPGEF3, CD44, TNFRSF11B, SMARCD3, RETNLB, HES3, LOC124905743, FCGR3B, FLT1, MYBPHL, HSP90AB1, MEF2D, IFNA2, QDPR, LPA, LMOD1, LIN28A, RYR3, JUP,
ARRB2, ILK, TMEM43, ANKRD2, CCR2, BECN1, MMP1, CCL5, IL13, PITX2, IL5, MYH13, PGAM2, OGA, SAA2, PDLIM3, NES, PRL, PDK4, RPS6KB1, SMYD1, TOP2B, ITPR1, PDE4A, CELF2,
KCNE1, FURIN, NOL6, AKAP6, MFN2, CAMK4, GJD3, IGF2, PPP1R14A, TEK, DYSF, AURKB, MYLK, ARRB1, NPR1, TMSB4X, BNIP3, C3, CCL4, KL, RLN2, ITPR3, CRYAB, AKAP1, TG,
IL2RA, MYL5, CEBPD, SIRT3, SOD2, ERBB4, SRL, LOX, AGER, MMP3, MMP8, GNAQ, MIXL1, VTN, FST, SIRPA, CCND1, CAMK2D, SMTN, TLR2, APELA, PF4V1, IFNB1, BCL2L1, CD38,
TLN1, CAV1, KCND2, CTSB, SERPINA1, SLC9A1, S100A4, HSPB7, AHSG, ITGB1BP2, ESM1, TAC1, MAPK14, KCNJ3, TLN2, JPH1, CDH17, NFATC4, MTHFR, PPIG, BMP2, TRIM72, PDE3A, SRXN1, CREB1,
HDAC5, FABP4, VPS72, TIMP4, SYNPO2, IL15, NEFL, OCM, TNFRSF1A, FOS, SGCA, AGTR2, ADCY6, LAMP2, MAP2K1, CXCL9, PPP6R3, CXCL1, GSR, UCP3, CTRL, PPP1R12B, IL6R, PDE4D, BIN1,
NEXN, IFNA16, CNBP, ABL1, DES, GHRL, MCAT, OXT, PPP2R5A, TGFB3, IFNA14, CD163, BCHE, IFNA5, DAG1, IFNA6, IFNA10, NOTCH1, IFNA21, IRS1, IFNA13, ALPK3, DTNA, IFNA7, PTEN,
IFNA8, VDAC1, PPIF, BDNF, IFNA17, CTRB1, CHI3L1, SPEG, IFNA4, DDR2, FBN1, NPRL3, DNM1L, CTRB2, KCNE2, APOH, HSPG2, PCNA, TFAM, NR2F2, GFAP, RIPK2, WNT3A, SDC1, MUSK,
MYOZ3, BSG, SMN1, TRPC6, CCND2, TRIM55, KCNA4, KCNIP2, THBS1, ALPL, PPP1R12C, NPRL2, FOXA2, HPRT1, NANOS2, EDNRB, CBR3, CEL, CACNA1D, MYD88, PPARD, PROM1, SOX6, COX4I1, PPARGC1B,
WNT11, STIM1, TEAD1, DSC3, F2R, CCL7, HSPA5, MAPK12, FOXP3, SYNPO2L, MAPT, XIRP1, PPP1R1A, CALR, F8, ALPG, HAMP, RBP4, SMN2, NFATC1, CTSD, DUOX1, CACNB2, STAC3, SOD1,
ACHE, CACNA1G, SST, CMA1, LDHA, MAPK8, CA2, BGLAP, PRKCE, ADRA1A, COPS3, LUM, AGRN, MAPK11, MUC1, MYBPH, MMP12, TRIM32, CACNA2D1, ADAM17, HOPX, IGF1R, CALM1, PAX6, PDLIM5,
CALM2, MAP1LC3B, PPP1CB, NFATC3, RBM24, POTEF, TGFB2, CTNNA3, ESRRA, FBL, KEAP1, ZFPM2, TAGLN2, MFN1, S100A6, TRIM21, TGFBR1, THBS2, STAT1, ELANE, TRPC3, FGF21, CP, ESRRG, GATA5,
BGN, DUOX2, P2RY1, MMP7, CDKN2A, ANK2, SORBS2, BRAF, MCAM, TNFSF12, CD40, ALPP, LPL, CACNB1, ALK, SMPX, GRK5, BMAL1, ACTG1, SAA2-SAA4, AKAP13, HAND1, IDH2, IL1R1, LOC112694756,
PON1, SCARA5, RGS2, MAPK1, S100A12, SPTAN1, CHGA, JAG1, GDF11, ACVR2B, KCNJ12, SERPING1, CCL11, CD63, NR3C1, NFKBIA, FGF1, SPARC, MRC1, MAPK13, JPH3, DCN, MEIS1, ACO2, PAEP,
STUB1, CCM2, CS, HSPA1B, ALDH1A2, SLCO6A1, KLF15, CALB1, ANPEP, TPO, EEF1A2, PPBP, ANKRD23, CD28, SERPINF2, NRF1, LGALS4, VEGFD, RCAN1, CDPF1, CD86, ADORA1, KCNJ5, SOX1, SYNM,
LOC107987479, IL37, ALCAM, CHRNG, IL9, MAPK7, SLC2A1, PGK1, MED12, ALDH2, ESR2, ITGB3, TIE1, CCNA2, EEF2, JPH4, LRRC10, FSTL3, SGCG, CMYA5, PCM1, RBFOX1, VEGFB, KITLG, AKAP5,
COL18A1, FIS1, PARP1, VASP, CASP8, JAK1, ENHO, TBX2, LDHC, CLU, LCN8, FGFR1, A2M, DICER1, ATP1A2, CHRNA1, KCNJ11, MAP3K5, SMAD4, CDC42, ACADVL, HRC, AKAP7, TFRC, PML,
VIM, HSF4, FASLG, MGP, ADCY5, HADHA, AKAP9, CPT1B, LAMA2, EGR1, COL6A1, CASR, CPT2, NAMPT, CCNL2, ICOS, TOP2A, KLF2, NGF, OGN, IL3, PLA2G2A, MESP2, CACNA1H, MYH10,
CACNG1, ACTG2, HDAC1, SGCB, CYP2C9, KCNJ8, ACADM, UCP2, SCN4A, NODAL, SDHC, HBD, MYL10, PLAU, CX3CL1, TLR3, NOG, UBL4A, ANXA8L1, SAA4, MYMK, NQO1, PARVA, YAP1, TAGLN3,
GP1BA, PGM1, MGAM, FSTL1, UCHL1, CX3CR1, CALCR, PFKM, TBL1X, THBS4, IDH1, GZMB, ERVW-1, GSDMD, CAPZB, ADA, NTRK1, PTPN11, WNT5A, BMPR2, EIF3F, FCGR1A, MTMR1, ABLIM1, PMEL,
MAOA, FXN, SLC25A4, ESAM, IFIH1, AMBP, IGFBP5, H2BC21, COX6A2, LBP, CXCL5, LIMS1, SQSTM1, CNMD, CYBA, THPO, SMAD7, MYO18B, H6PD, CD80, DUX4, APP, PFN1, APCS, GFPT1,
MBL2, PCSK5, SCN1B, FMNL3, TLR9, SERPINA3, ACO1, RBFOX2, NCF1, PDCD1LG2, IGFBP3, PPP1CC, FKBP1A, TLR7, MYH15, FZR1, NOX1, CDK4, ITPR2, ROCK1, APOC3, SFTPD, FABP2, CD9, TINAGL1

Gene list: Myofilament
Any of the smallest contractile units of a myofibril (striated muscle fiber). (Gene Ontology, GO_0036379)
Link: http://amigo.geneontology.org/amigo/term/GO:0036379
